# Genetic Predisposition to Disease

Organism: Homo sapiens
Source: Harmonizome dataset HuGE Navigator Gene-Phenotype Associations
Set type: phenotype
Association: gene-phenotype associations by automated GWAS curation
Measurement: genetic association by text-mining

Genes (2171):
ECE2 CD40 CAMK1D CFAP70 DEK ADD1 CDKN2C CDK2 COL4A4 CD82 BBS9 CHCHD2P9 CDT1 COX11 DGKB DSC3 CCT2 CCL27 CREM BTN3A1 DCBLD2 CYP4F11 CYP3A7 ADIPOR1 CGN
BSN CD1D SELENOH EDAR COX6C ASIC2 AMER1 CAMK4 AQP10 ACADM COL4A3 CLC ADAM18 CCDC190 CKS2 AKT3 COX7A1 ATF5 CRH DPEP1 DNAH11 BMP15 CYC1 ACD ALAS1
CABCOCO1 ASCC3 CDKAL1 ANGPT4 DOCK7 DMC1 CHGA ANXA2 CD33 ACYP2 DCLK2 E2F6 EDARADD C5 ANKS1A CHDH CWF19L2 DEFA4 CHRM1 ATRIP ANGPTL4 CASP6 C11orf65 CTBP1 CA4
CABIN1 CA1 CAT ADH1A DDX53 CEL CLEC4G DGKG CRISPLD1 CDKL5 CITED4 APBA2 BNIP2 APAF1 BUB1 ARHGEF3 CSNK1E CCNG2 CDC25A DOK5 CNTN5 CDH4 CORO1C CHRNG CERKL
CPEB1 EFCAB11 BNC2 DIP2C ANGPTL3 CUX2 APOE ADM CLEC10A CAMK2G CREBBP CD28 CAMKK1 CD3E BCDIN3D BTG4 C2orf80 DELEC1 ANKRD30A CYP24A1 DNER DLL1 BOLL TCIM CNTNAP5
COL6A4P1 DEFA3 ADCY2 ABCB1 ANGPT2 CYP2C19 ABI3BP DR1 BDKRB1 BTN3A2 DAZ3 EDIL3 CDH11 ARFRP1 CEACAM21 CSPG5 CNOT1 CTRB1 DMGDH CRACR2A CRHBP C4BPB ASPSCR1 CTNNAL1 ANO3
CYBRD1 CFD ABCA13 CD3G CASP10 ATP2A1 CFHR3 ANXA5 CALCA BDKRB2 COX7A2 ACKR4 ACOX1 CDK5 ADCY3 CX3CR1 CXCL2 ACAA2 CPA2 DDAH1 ATP2B4 CCAR1 ANO1 CPNE4 CEBPD
CDHR1 ACTR8 CDH5 ALOX12 CYP3A5 C6orf47 CDC37 CUL5 ASF1A CXCL9 CDC40 CAMLG ADRA2C DROSHA BLK ARRDC3 CYP2W1 APOA2 ACAP1 DMD ATP10A ADCY1 ADGRF5 DBP CFDP1
CA8 POU2AF2 EDEM2 BRCA2 CLYBL AMBRA1 CHRFAM7A CDH10 B3GNT3 ARHGAP25 BTG2 BCAN ACSL6 CTHRC1 AZIN2 CPLX3 CFAP43 CR2 DAPK1 BCL3 CXCL11 BEND7 CRYBG1 CENPE APOBEC3B
CBY1 ADA2 ARHGAP4 A2ML1 BAIAP2 CDCA7 CCDC97 ATF4 CEP70 CCM2 DVL2 ABCG2 COMTD1 CYP2S1 BST1 ACAD10 APH1B CMTM4 CEBPB APEH B3GALT4 CACNA1A ABCA7 CCL13 CA6
DNAJC27 CCND3 DSP BCORL1 DLL3 CALD1 ARMC2 CDC73 AHR DRP2 ARHGAP10 DMPK DDIT3 CASP3 ANKRD60 BANK1 AVPR2 CFB ADH5P4 DAGLB APEX2 DNASE1L3 CCKBR AP3S1 COG5
ARRB2 CTSC AKAP19 DUSP14 ANXA11 CARD14 DND1 C9 CYP2A13 DHTKD1 CAV2 DHX34 ABCC1 ALDH3B1 CCDC6 CDK9 CR1L AVPR1A ACVR1C COX7A2L MPIG6B ADAMTS12 CHRNB2 DLG2 ATP1A3
APBB1 CILP2 C1orf52 CAMK1G CASZ1 CSMD1 EDN3 DUT DCN ADAMDEC1 DUSP12 CP CYBA AR BPIFA3 ASTE1 CHUK ACADS CSGALNACT1 CACNG2 CRADD ASS1 CMA1 CCDC183 CHCHD3
CES2 ABHD14A ARMC5 DLGAP4 ABCA1 DACT2 ATP2B2 CALB2 AP1AR ANKRD2 CLDN2 COL4A2 CDH26 CLEC1B SPACA9 ATP8B4 BCL11A CHML BMP6 CDHR4 CDC42 GRK3 CAPS CAD CCDC85A
ALOX15B BIRC8 DUX4 CDK5RAP1 ARFGEF3 CHRM5 CXCR4 DGAT2 BIRC2 DEPP1 ANKLE1 CCDC181 AP1M2 ADAM30 BMPR2 CUL1 CDK12 BCO1 DACT3 DCLRE1C CYB5A ATF6B ASTN2 CRYAA ADAMTS16
ABCC10 CYP26A1 CDK4 CPB2 ARL3 CTNNA3 BEND6 CTNNB1 DSCAML1 DGKI CDH22 CALCR CCL25 AMH CYP27B1 CD46 ASIP APP ADAMTS18 DIO2 APOC4 DIAPH1 ACSS1 ZSWIM9 BCAR1
CUL2 DHX35 DPYSL2 BTG1 CDH18 CLEC7A CCDC102A EFNA1 CD86 BIN2 CCNE1 DARS2 DSE APOL6 CYP2R1 ARMC8 CYP19A1 DLST AICDA CNDP2 ADARB2 COL11A2 CDX1 APOO BMAL1
CES1 ABCC4 DSC2 DAO CLDN16 CD5 ARG1 CACNB2 ARHGEF16 ACLY CHCHD6 AKT2 CARF CXCR6 CEP72 ANOS1 DGCR6 DOCK3 DOCK9 CRPP1 ACSM3 ALKBH3 AIFM2 ASTN1 AS3MT
BHMT ACVR2A CD1C ACSL4 CSRNP3 CEP152 CDY1B CDC7 DDX6 C5AR2 CYP7A1 CDH3 CYP2F1 COX5B BMAL2 BMP5 CAV1 DCUN1D1 ACF DIRAS2 CTTN ACACA CDYL BBOX1 CYP11A1
AGMO CHRNA10 CFI CTCF CYBB ARMH3 ADGRB2 CASP8 BAMBI E2F1 DNAJC13 CLDN1 AGA BIK BCR CCBE1 CD44 ARHGAP1 CDKN1B DOP1B BIVM CFHR1 ACMSD DBH ATP5MC2
CASQ2 ATXN2 C1RL CHST1 DUSP2 ACE ODAD2 ACTN4 BEGAIN ABCA2 CA2 ATG16L1 CHRNA6 BID AKR1C4 DEFB118 ABCC2 ACSM2B CCND2P1 C2 CGB3 EFEMP2 DNAJA1 C1D C3
ANKRD62P1-PARP4P3 CTSG CFHR4 DNAJC8P1 ABCA3 BCL9 ADGRG6 BCAT1 BCCIP CUL3 ALKBH2 CASP1 CCDC167 AGXT2 CRELD1 MACIR ALOX5 DYRK1A BAK1 AGO1 ATRX BCAS3 ABL1 CXCL13 ANKK1
CACNG4 CDK11B CACNA1E CHD6 ATG4A AP3B2 DPEP3 ADH7 ADAM17 CCL4L2 BACH1 ABCE1 ARL4C ARHGEF6 CPNE3 BBS4 AKT1S1 AGPAT2 DENND1B C15orf32 CLEC5A CD48 AATF APCS ACTR5
DNAJA3 CDKN2B CCL11 CTSH ADRA1A ECT2 CYP46A1 DHX58 DUSP13B CYP2J2 CDC16 CACNG3 CYP27A1 AUNIP ADORA2B CD27 ADAMTS7 DXO DYRK2 CXCR2 CCNT1 DLX2 ACKR2 BAG4 CHIC2
ATP1A2 CLDN10 ADAMTS14 DLG1 AGTRAP ALS2CL COL10A1 CERCAM BBX CD209 FAAP24 AURKA ARL5B CRMP1 BPIFA1 CDKN1A ABCB4 ACOXL DDX25 ABLIM1 CYP2C18 CDYL2 CUTA CHI3L1 ASAH2
ASAP2 ARHGAP27 CRK ARL4D ATL1 ANKS1B ATRNL1 ADORA2A INAVA AQR CARD11 CARM1 BMP7 CACNA1G DDX54 AP3S2 ALG9 CAPN8 BCL2L10 CTDSPL C1QA ATP1A1 CXCL3 C1R CLEC6A
DDR2 COLCA1 CCNB1 ATP2A2 DLG4 CRTAP CX3CL1 DUOX2 ABCA5 CD8B ATP5PF AIP DLK1 CLIC1 AFMID CDH8 CHST6 ADAMTS17 DAZL CSF3R BRSK1 BCL2L14 COL7A1 BDH1 CREB3
CHD1L CLEC3A ARL11 CFAP57 CHST5 CITED2 ACP3 ACAT2 ACACB DNMT3L CDK1 DEFB103B AQP2 C12orf43 CALHM3 AIMP1 ALDH1A1 ABCD1 CCR1 ARHGEF15 CCDC88C BICD1 ALDOA CD180 ACO1
DCLK1 AREG CAMSAP2 BRD7 ALDH1A3 BLM CCL2 CPN1 CLCA2 ANP32A ATP2B3 APOBEC3A C2CD4B ADCY7 ASB13 CMC2 PZP2P C1QB ANO6 CCR9 CD83 CSF1 ABCC5 APOA1 CIITA
COL6A6 ECM1 DEFB104A CLPS CXCL12 CEP63 ARK2N DNAJC18 ARHGAP22 BICD2 CACNA2D1 ANO9 ADORA1 CLDN7 CYP11B2 CDK7 DNAJC1 DDAH2 DST COL13A1 E2F2 BMP3 CYP2U1 CSDE1 CCDC170
ADH4 AHRR C10orf67 CRYBA4 CD276 DHFR AGTR1 ABO ABHD13 BTC ABI1 ESS2 CPAP CGRRF1 AUTS2 DGCR2 APLN CYSLTR2 CRTC1 CTNNBL1 ABI2 CLNK CYP2B6 AGPAT1 AMACR
DCLRE1B DNAJC12 ADSS2 DYDC1 DGKK CASP4 BTD E2F5 BIN1 DAXX BDH2 BTBD16 TSPOAP1 CHPT1 CPN2 APBA3 CPQ DUSP10 C8G ANGPT1 ATG5 ADD3-AS1 C18ORF21 CHRNA7 DEFA5
CARD18 C1orf167 ACTN3 CPVL CYP2C9 CBR1 CCDC7 ADH6 CHN2 DNASE2B EDEM1 BRMS1 BPIFC ATP5PO COL12A1 DEFA1 CD40LG CYP4F2 BGLAP APOL5 CD6 CD93 CIDEA AKAP9 CXCL14
ATP5F1A ALOX5AP CCRL2 ACHE ASCL1 ASXL1 CXCL8 ACBD5 AIRE CAMP BNIP1 DIO1 DDX42 DDOST CALY CCR4 AHI1 CLASP2 ANKRD22 AMIGO3 CLCNKB APOC2 ARHGAP12 ATF1 CHMP7
ACOX3 WHRN TWNK CCL28 BPIFB1 ARHGAP35 C1QTNF7 COL6A3 CARS1 ACT ACTR2 ALK ANK2 ARNT2 CEP135 CD22 CRB1 AVPR1B ANKH CUEDC2 AGMAT AKAP10 CYP4B1 ADCY10 ACVR1
ADCYAP1R1 CHST12 C1GALT1 CST8 BNC1 COL21A1 CHL1 ADAM19 BRINP3 COL15A1 AVPI1 CDH1 C1QTNF6 DYNLL1 B9D2 CRTC2 ALX4 APOBEC2 AGL AQP5 CYLC2 ALPG CDCP1 CDK5RAP2 AIF1
CEP290 CCHCR1 CD8A CRAT B3GAT2 COL17A1 ABCG1 CST1 B3GNT5 CEP41 APBB2 C1QTNF9B CASP12 DDX5 BSX CALCRL CSNK1D ARID5A CYFIP2 APOD CERS5 ADAR CPNE6 AOC1 MCUB
SNHG32 CARINH CDKN3 CHAT ARMC3 CTSK ARHGEF12 CCDC149 CREG1 DCBLD1 DIO3 APOL4 CLEC19A CNNM1 ATG7 BMP8B EFEMP1 CHAF1A CELSR2 ABHD16A CHRNA9 AOX2P AFAP1L1 CCL7 DUSP9
AGO2 CRKL DICER1 HAPSTR1 CLU C8A DISC1 CCK CORO2A CUL9 ARHGDIB AIM2 DYM CAMTA1 CPA1 DKK2 ANXA7 DOCK1 DIP2B AGPAT4 CAPN2 ACP1 ADRB1 CLRN3 CD109
AHCY AURKC CHGB ATF6 BCL6 CCDC26 ADH1B ABCF2 BAG6 BHMT2 CYP4A11 ATG9B DMXL2 ADGRG1 CLDN14 DRD4 CD300LG AKAP6 CD2 CLDN4 BLMH CKAP2L CNOT3 CUBN CYFIP1
ATP13A2 AVEN CCDC88A CCDC91 COL3A1 AGBL1 ECHS1 B4GALNT2 EDN2 CD14 BIRC3 CETP CEP68 A4GNT CD55 CASC8 EMSY CCND1 CNST CRHR1 CTRC AKAP1 CDSN AXIN1 DTNBP1
CASP5 CER1 CNR2 CLSTN2 APLNR CD80 ARNT CDC5L BLZF1 CRYGB ATP2B1 CCDC22 BCL2A1 DERL3 CLCN5 BIRC5 A2M CALB1 CALCOCO2 DCX ANTXR2 CMIP CCL8 CHRNA2 ADAM29
CRY2 BCAP29 CCR7 AKR1C1 APOBEC3H CARD8 BMP2K CLDN9 CAPN9 CALHM1 AMT AKR1A1 BRAP BNIPL CCDC80 C21orf91 APOM DKK1 DLG3 ACP6 ATP5F1B CHIA CLCN6 CDH13 DHX33
ADAMTS1 DDB2 DNAI7 ALDH3A1 ADAMTS3 CPEB3 CADM3 BBS1 DAPL1 B3GNT2 BCL7C DFNB13 CSNK2A1 DNAI1 BTLA ATP6V1D DPP6 ATP8A1 C1S CASC15 ARHGAP9 CYP8B1 ANXA4 DPPA2P3 ABCA12
CSH1 ALDH3A2 ADGRE1 CNTFR ADGRG3 CDC14A APOA5 ADD2 COG6 AKAP11 ARHGEF1 BNIP3L B4GALNT3 CALML3 AGPAT3 DDX18 CEACAM6 CREB5 DEFB103A IFTAP ATP1A4 C5AR1 DEFA6 DNMT3A DAB2
ATXN7 ZNF22-AS1 CPT2 AGAP1 ADCY9 CTH CSTF1 CST3 BAG2 ARC ARHGEF2 COX7B2 CHKB ARID5B CALM3 ALG10 ACTN1 ARID1A CRTAC1 ABCB6 DLC1 CREB3L3 ARTN CLINT1 DPYD
CYP3A4 ACTL9 AMOTL2 ARVCF DPY19L3 BCL2L12 DOC2A BMP10 AJUBA CACNA2D3 ASCC1 CCSER2 DRAM1 BCL2L13 CCR5 CDK5R1 AOAH ADAM7 DAP3 CSPG4 CYP7B1 DFFB CDH23 AGRP BICC1
ADAM28 C2CD4A CCL14 ADCYAP1 CFLAR FLACC1 AFF1 AGR2 DNAJA2 DEFB4A ARCN1 DMBT1 AURKB BGN CHRNB4 ADIPOQ ANK1 APH1A AP3M1 CTF1 CRYAB CEBPA ARHGAP11A CHKA BCL2
BCHE CROT FIRRM AKR1B10 EDA2R CHD2 CELF2 CEP170 CCL26 ACVR1B CCDC63 CNTN2 C1QTNF5 CRIPT CYP1A1 EDNRB CHIT1 ATAT1 C1orf122 ADAM23 DGKZ CCDC68 ARHGAP21 CD3D ADAMTS13
BTBD9 CAMKV CLCA1 ALDH1L1 CD99 CCL22 ATRN CLOCK CCDC141 PALM2AKAP2 CERS2 DSG2 C10orf88 COL18A1 CHRNB1 CD70 CHRNA4 COL6A1 COMMD1 ARPP21 BLNK CDV3 COMT ACSL1 BAG5
ATP5PB APC DDX4 CGNL1 ANKRD49 CACNA1S DIRC3 BMP4 CGA ALDH5A1 CCNH ADAD1 KAT14 CCDC148 COBL BTRC LINC02694 CR1 BCO2 DPCD DAG1 CEP55 DCTN5 BBS10 LRMDA
CNTNAP2 ALDH2 ARHGEF10 CEP350 APBB1IP AXDND1 CADM1 DHX16 CIT CLDN6 CYP1A2 DAZ2 CDY1 CNTN3 CBX7 AP1B1 ASIC1 CNTN6 CADPS AMPD1 ADCY8 ARHGEF38 CHMP2B APEX1 CDH7
ATXN8OS ADAP1 COX18 ATAD1 DLX3 DSCR10 CD24 DAAM2 DEFB119 CC2D2B ATPAF1 ARID4B CD1E DNAH5 CEACAM1 DEXI B2M CACNA1H BRD2 CDNF CACNG1 DHDH CETN2 CASP9 BHLHE40
ARAP1 ATP13A4 CRABP2 AKR1E2 ADRA1D CTDP1 C1QC ATE1 CASP7 CHP1 EBF2 CCR2 AVP DHCR7 ANXA3 ADHD1 DUSP1 AKAP13 APOA4 B3GAT1 CHFR ACTL7A CTSV DEGS2 CPT1B
ARHGAP11B CMBL ALOX15 COL5A2 CPLX4 CD274 DEPDC4 ATIC GRK2 ANK3 CAPG CXADR ADD3 BAG3 ADAMTSL1 CCL5 COPG1 CD72 CHRNB3 DNAH8 EBF1 ARSA CNTNAP4 CDC123 CFAP61
ADAMTS9 C4BPA COL25A1 STYXL2 BACE1 CCL21 CBS DBR1 CORT TMEM268 CYP1B1 CSRNP2 CSK ALAD BRDT CDK11A ATG3 CAPN5 CCL15 DIAPH2 C12orf57 CYP2A6 DMTF1 CCL18 AIFM1
DDB1 CFHR2 ADH1C CAMK2D ADCY5 ADRB3 EFHC1 CXXC4 CAP1 DIDO1 CDKN2A CBL CENPM CD36 CCR3 COL4A6 CXCL6 CAV3 ARHGAP24 COL1A1 AKR1C3 ATG2B E2F3 APOC1 CHST8
CD300A DNAH17 DGKD CHRM4 AKTIP CD101 CCDC180 CDC45 ATOX1 CD81 ATOH7 BRIP1 CNTN1 ALMS1 AP3D1 AZGP1 CDH2 AFF2 COL26A1 DNAAF4 CASQ1 AGTR2 BCL2L1 MYG1 CD74
CCL23 ASIC3 ABCC6 CCDC33 CHST11 DAOA DAB1 CD320 ANKRD44 CFH C4A AANAT CD19 ALDH7A1 CPLX1 DCAF6 CFHR5 ATG16L2 CH25H AGGF1 DDR1 CXCR3 CADM4 DDX1 ABCB5
ARHGAP32 CELSR1 CALCOCO1 BMI1 CHRNE DNASE2 ASPN ECE1 CCDC18 CXCL5 BEND3 CYP4V2 CHST13 ARHGEF10L BPNT1 CDC42BPB EFCAB6 EDN1 CTSB CMTM8 CPEB4 DEFA10P CHRM2 AKT1 AP3B1
ATPAF2 ATP1B2 CCR6 CSF1R CYP26B1 CCL24 CGB8 COL11A1 DEFA1A3 CEP250 CYP26C1 BHLHE41 E2F4 CDX2 AFF3 CDC42SE2 C6orf15 ATP1B1 ATP8B1 BCL10 AQP8 CCR8 CYSLTR1 CHD7 BATF
CYP11B1 DDX60L CYP17A1 BDNF BMX APIP DLAT ANKRD1 ALOX12B ACKR1 CD5L DUSP6 CHST2 DNAJC9 COL5A1 ACOT13 DLD C1GALT1C1 BRAF CTR9 DNMT3B CD4 ADIPOR2 ARHGAP19 APOBEC3G
BAZ2B DCLRE1A CCL1 CSRP3 ADGRA3 DEFB1 CLASRP DUSP5 AFAP1L2 AXIN2 ABL2 CXCR5 BCL2L11 ECD AKR1D1 AMD1 CLDN18 AZF1 ADAM10 CD1A TSBP1 BMPR1B CFAP46 DLX1 CASP1P2
CCNE2 ANG NAXE ALPL DHX9 ABCG8 CHST15 ADGRL3 BTAF1 DUOX1 CPS1 ACADSB DAZ1 CPAMD8 CLCN7 DYNLRB2 BABAM1 C9orf72 CHD1 CLEC3B CD226 ASPM ADAMTSL5 CYP4F3 CTSZ
CAMK1 ANKFN1 ABCB11 COG7 ALPP CPA4 AMBP ADAM1A AIMP1P1 CEBPG ADAM12 AIMP2 ADRA1B ARHGAP18 CIMT DLEU2 B3GLCT CCNG1 CRTC3 CDC25B CYLD DDO GSDME CSTF2T CCL20
ATP5MF CD247 CCDC60 CHRNA3 CDK6 MUCL3 COL9A1 CASP14 BMP2 DHCR24 BRINP1 EFHC2 ABCG5 CNTF ADRA2A CHORDC1 DDIT4 CSF2RB ACP5 CRYGA BSCL2 CHST4 CRTAM CYP21A2 DNMBP
ATR CRISPLD2 BAP1 ATXN3 ATM CXCL16 CRY1 ATP5PD BMF ADCY4 CSGALNACT2 CST2 APOL1 ATG10 APTX CACNB4 ANAPC1 CRABP1 ARLN DPP10 CARTPT CRLF3 CAPN14 CD59 BIRC6
CCNA1 BCL7A ARPC1A EFNA3 ATXN1 B4GALT1 BCL7B ATXN8 ATF7IP DDX20 CACNA1C DCHS2 DDIT4L CLSPN ACVRL1 COQ7 CYB5R4 CDHR5 CAND2 DPYSL3 CMYA5 ADRB2 DRD5 CCL3L1 CDHR3
CCKAR DPP4 ADAMTS9-AS2 B4GALNT1 CD47 RIGI CLPTM1L CACNG5 CDCA3 CARD10 DLGAP2 APCDD1 ADORA3 CDC25C BABAM2 CCNY BTN2A1 CTBP2 ADAM8 DCP1A BANP BCAS1 AQP9 COCH BLOC1S3
DEFB127 CPXCR1 DTWD1 DDX39B DCAF13 CWF19L1 COL9A2 C8B AHCYL2 AK8 ABCF1 COLEC11 ACAT1 EEF1E1 ANXA1 ADAM33 AGT ABCA6 CMAHP ATP7B COL4A5 CENPF CDA ABAT BMP8A
CACNA1D CPXM2 DYNC2H1 APOH DAZ4 CDC27 DIAPH3 CSNK2A2 CCN1 DNM2 CCND2 ADIRF CRHR2 ARHGEF9 COBLL1 ATP11A DTNA ARL15 CMSS1 CIDEB ATP2A3 AQP1 C11orf21 DHX36 DCDC2
CADM2 ACTC1 AHSG DEF6 ARSB DSCAM CUL4A C6 BLVRA ECHDC1 ADGRV1 CA9 CDCP2 DPP9 MTRES1 POU2AF3 CFAP299 CD34 CNTROB DNAJC6 ALOXE3 CFTR CDH15 CSNK1G2 ADGRA1
CNTRL ARG2 CENPW CHEK2 CFP ABCC3 CLEC11A CCDC57 CSMD2 COG2 ARHGEF17 COASY TEKTL1 CLEC4M ADARB1 CENPC DCC ARL6IP5 DTWD2 ARF1 CNTN4 CNP ALDOB CSF2 ARPC2
APOL3 COL8A1 CCT5 ACAA1 CISH CYP2C8 CDC34 ARRB1 BUB1B CD244 CACNA2D2 CCL19 BCOR COMP ACSL5 COL6A2 CD38 CALR DOCK5 CALM1 CHRNA1 ADAMTS20 CC2D1A BMPR1A ALS2
FAM241B CCNO CNR1 EEF1D DRD1 BET1L DBI DTNB DKK3 ARHGAP44 ATP8A2 CLEC4A DAD1 CA10 C1QBP ACR ASH1L APOF CD1B ADAMTS2 COMMD5 DAB2IP BPI ARSG CDH9
ALDH1A2 AKR1B1 ACAP2 COL1A2 ASAH1 CAPN10 AXL CNNM2 CXCL1 COL9A3 CLEC2D CD2AP ADGRB3 CARD9 DUS4L ANXA6 ASL CLEC4E CHMP4C CDH12 CAMK2B AGBL4 C7 POLR1G DYNC1H1
CKAP4 CCDC157 AGER DEFB126 BMP1 DPAGT1 BAX ACOT7 DOK1 DECR1 ARSJ DACH1 ALDH1B1 CCDC62 ALDH18A1 AOX1 BAK1P1 EED COL23A1 CLCN1 AP3M2 AMELX CALM2 ABCC8 BAD
ABCC11 CD69 CSF3 ANAPC13 COL6A5 BSG ACSS2 CKM DLG5 ADCY6 DNAH1 CAPN3 DDX21 ACE2 CNDP1 DACT1 CYP2D6 EEFSEC ARHGAP26 DKK4 ATP2C2 CACNA2D4 AQP4 EDA ASMT
CASR DMRT1 CC2D2A CPLX2 CLASP1 ADAT1 EBF3 CNTNAP1 ARHGAP29 ATF3 ARMS2 ADK CABLES2 CDKN2A-AS1 CTSS CHMP1B ABCA4 KYAT3 FAM241A DLGAP1 CHES1L1 ACSBG1 DGKH CHST10 DYTN
CYP2E1 AOPEP CCL16 CPE CREB1 CHRM3 DRD2 CDKN2D CALHM2 DNASE1 CYP3A43 CD79B DOCK4 ATN1 CACNA1B BET1 AKAP12 CTCFL CDC20 CCNDBP1 DNAJC16 CD58 EDNRA AMHR2 ACAD11
ACTN2 DCANP1 PHAF1 ALPK1 BST2 CGB5 BACE2 CELF1 ILRUN CDKN1C DENND1A CDC6 ALDH9A1 APOL2 ACTA2 CCDC122 CELA1 CASC16 CCDC73 SEM1 CHRND CCN2 CASP8AP2 ATF2 AKNA
DCSTAMP ADRA2B AP2M1 CSTA ADAMTS5 COPZ1 BACH2 CAAP1 APOC3 CASP2 CBR3 CLEC16A GPAT4 CRP CERS4 CDKN2B-AS1 ATG12 DNMT1 ADA AJAP1 ARHGEF11 CELA2B ACSM6 DNAJC5B CILP
C10orf55 APOB C4B CHRNA5 DNTT CPO AAGAB C11orf40 CLCC1 BBC3 ART3 ACVR2B CXCR1 BYSL BHLHA15 ATP9A CBLB CCNB2 DGCR8 CHEK1 EBI3 DDC CCNA2 AKR1C2 DSG3
BNIP3 CEP85L BUD13 CDC14B DCTN1 BCL2L2 ALCAM CCL17 CETN3 CALCB CSF2RA CCL4 ARID1B CKAP5 COL2A1 CLPTM1 ATP5F1C CPOX DRD3 C3AR1 ACAN COX4I2 CAMKK2 CCL3 ADAMTSL3
CTSD CCDC50 DOT1L ACIN1 CCNT2 ATG4C E2F7 BAAT CHST3 CNPY2 CELF4 DLEC1 BARX1 CISD1 APOBEC1 CTRB2 BARD1 CXCL10 BAZ1B EEF1A1P43 BMS1 ABCC9 AUH AFAP1 ACBD3
DFFA DNM3 CEBPE ACP2 CPT1A DGKQ CEP112 CAPN6 BCLAF1 CCNC CCNL1 CCNJL ADH5 CDON CCDC86 ATG4D CTNND2 ANPEP CTNNA2 BLID CTLA4 ANKRD55 COL4A1 ADGRL4 DYDC2
BAG1 CBLN2 ATMIN COL6A4P2 DPT CSNK2B DNAJB13 DSG1 ALG6 ABT1 BRD1 DLGAP3 ATP6V1G2 BTNL2 BRCA1 AARD CLEC4C CAMK2A DCD CHTF18 BUB3
